Organism: Rattus norvegicus
Source: Gene Ontology annotations
Aspect: biological process
Evidence codes: IMP mutant phenotype

Genes annotated directly (1):
- Prkd1 (protein kinase D1): involved in, IMP PMID:21041300

GO term: regulation of skeletal muscle contraction by modulation of calcium ion sensitivity of myofibril
Any process that modulates the frequency, rate or extent of skeletal muscle contraction by changing calcium ion binding affinity of the myofibril.
Identifier: GO:0014723
Synonyms: regulation of calcium ion sensitivity of myofibril involved in skeletal muscle contraction
Parent terms: is a regulation of skeletal muscle contraction by calcium ion signaling
